# AS-120

Organism: Homo sapiens
Source: Probes & Drugs

Targets (5):
- FGFR1 (fibroblast growth factor receptor 1): biochemical pActivity 8.44
- FGFR2 (fibroblast growth factor receptor 2): biochemical pActivity 8.62
- RAF1 (Raf-1 proto-oncogene, serine/threonine kinase): inhibitor
- FGFR4 (fibroblast growth factor receptor 4): biochemical pActivity 8.47
- FGFR3 (fibroblast growth factor receptor 3): biochemical pActivity 9.3
